Organism: Sus scrofa
Source: Gene Ontology annotations
Aspect: cellular component
Evidence codes: IEA electronic annotation

Genes annotated directly (1):
- AP4B1 (adaptor related protein complex 4 subunit beta 1): located in, IEA

GO term: cytoplasmic side of trans-Golgi network transport vesicle membrane
The leaflet of the trans-Golgi network transport vesicle membrane that faces the cytoplasm, including any protein embedded in, attached to, or peripherally associated with it.
Identifier: GO:0098541
Synonyms: external side of trans-Golgi network transport vesicle membrane
Parent terms: is a cytoplasmic side of transport vesicle membrane; part of trans-Golgi network transport vesicle membrane
